# CXCR chemokine receptor binding (GO:0045236)

Organism: Mus musculus
Source: miEAA, GO Annotations indirect mature

microRNAs (53):
- mmu-miR-3110-5p
- mmu-miR-466i-3p
- mmu-miR-1943-5p
- mmu-miR-1981-5p
- mmu-miR-466f-3p
- mmu-miR-295-3p
- mmu-miR-27b-3p
- mmu-miR-34b-5p
- mmu-miR-17-5p
- mmu-miR-9-5p
- mmu-miR-466i-5p
- mmu-miR-3064-5p
- mmu-miR-5125
- mmu-miR-15a-5p
- mmu-miR-743a-3p
- mmu-miR-296-3p
- mmu-miR-5127
- mmu-miR-140-5p
- mmu-miR-466d-3p
- mmu-miR-124-3p
- mmu-miR-129-1-3p
- mmu-miR-128-3p
- mmu-miR-1188-5p
- mmu-miR-329-3p
- mmu-miR-466n-3p
- mmu-miR-1971
- mmu-miR-302a-3p
- mmu-miR-743b-3p
- mmu-miR-340-5p
- mmu-miR-210-3p
- mmu-miR-466d-5p
- mmu-miR-122-5p
- mmu-miR-297b-3p
- mmu-miR-669m-3p
- mmu-miR-466k
- mmu-miR-291a-3p
- mmu-miR-302b-3p
- mmu-miR-105
- mmu-miR-466l-5p
- mmu-miR-186-5p
- mmu-miR-1896
- mmu-miR-129-2-3p
- mmu-miR-294-3p
- mmu-miR-467g
- mmu-miR-3085-3p
- mmu-miR-302d-3p
- mmu-miR-669f-3p
- mmu-miR-150-5p
- mmu-miR-466a-3p
- mmu-miR-149-5p
- mmu-miR-362-3p
- mmu-miR-466e-3p
- mmu-miR-467f
